# Kcnma1

Organism: Mus musculus
Source: miEAA, miRTarBase mature

microRNAs (2):
mmu-miR-129-5p, mmu-miR-541-5p
